selenide, water dikinase activity
Homo sapiens, Gene Ontology annotations

Catalysis of the reaction: ATP + H2O + hydrogen selenide = AMP + 3 H+ + phosphate + selenophosphorate.

Identifier: GO:0004756
Synonyms: selenophosphate synthase activity
Parent terms: is a kinase activity; is a phosphotransferase activity, paired acceptors
Aspect: molecular function
Evidence codes: IBA biological aspect of ancestor; IEA electronic annotation; ISS sequence or structural similarity; NAS non-traceable author statement; TAS traceable author statement

Genes annotated directly (2):
- SEPHS1 (selenophosphate synthetase 1): enables, IEA; ISS; IBA
- SEPHS2 (selenophosphate synthetase 2): enables, NAS PMID:8986768; TAS; IEA; ISS; 1 more
